# PMC7905385 F1b

Organism: Homo sapiens
Source: Enrichr library PFOCR Pathways 2023
Set type: genes read from a pathway figure of a published paper
Resource: https://pfocr.wikipathways.org/

Genes (10):
- CA1 (carbonic anhydrase 1)
- TMPRSS2 (transmembrane serine protease 2)
- ACE2 (angiotensin converting enzyme 2)
- TLR3 (toll like receptor 3)
- CXCL2 (C-X-C motif chemokine ligand 2)
- AAK1 (AP2 associated kinase 1)
- TLR9 (toll like receptor 9)
- NR1I3 (nuclear receptor subfamily 1 group I member 3)
- CXCL1 (C-X-C motif chemokine ligand 1)
- TLR7 (toll like receptor 7)

Study: PMC7905385
